# GO0033627 cell adhesion mediated by integrin

Organism: Mus musculus
Source: miEAA, miRWalk GO mature

microRNAs (5):
mmu-miR-124-3p, mmu-miR-17-5p, mmu-miR-181a-5p, mmu-miR-19b-3p, mmu-miR-30e-5p
